TG(22:5(4Z,7Z,10Z,13Z,16Z)/20:4(8Z,11Z,14Z,17Z)/22:5(7Z,10Z,13Z,16Z,19Z))
Homo sapiens, Harmonizome dataset HMDB Metabolites of Enzymes

Link: http://www.hmdb.ca/metabolites/HMDB55114
Set type: metabolite
Association: protein-metabolite associations by manual literature curation
Measurement: association by literature curation

Genes (34):
- APOA1 (apolipoprotein A1)
- APOA4 (apolipoprotein A4)
- APOA5 (apolipoprotein A5)
- APOB (apolipoprotein B)
- APOC3 (apolipoprotein C3)
- APOE (apolipoprotein E)
- CD36 (CD36 molecule (CD36 blood group))
- CEL (carboxyl ester lipase)
- CES1 (carboxylesterase 1)
- CETP (cholesteryl ester transfer protein)
- CPT1A (carnitine palmitoyltransferase 1A)
- CPT1B (carnitine palmitoyltransferase 1B)
- CPT2 (carnitine palmitoyltransferase 2)
- DGAT1 (diacylglycerol O-acyltransferase 1)
- DGAT2 (diacylglycerol O-acyltransferase 2)
- LIPA (lipase A, lysosomal acid type)
- LIPC (lipase C, hepatic type)
- LIPE (lipase E, hormone sensitive type)
- LIPF (lipase F, gastric type)
- LIPG (lipase G, endothelial type)
- LPL (lipoprotein lipase)
- MGLL (monoglyceride lipase)
- MOGAT1 (monoacylglycerol O-acyltransferase 1)
- MOGAT2 (monoacylglycerol O-acyltransferase 2)
- MOGAT3 (monoacylglycerol O-acyltransferase 3)
- MTTP (microsomal triglyceride transfer protein)
- P4HB (prolyl 4-hydroxylase subunit beta)
- PLB1 (phospholipase B1)
- PNLIP (pancreatic lipase)
- PNLIPRP1 (pancreatic lipase related protein 1)
- PNLIPRP2 (pancreatic lipase related protein 2 (gene/pseudogene))
- PNPLA3 (patatin like domain 3, 1-acylglycerol-3-phosphate O-acyltransferase)
- PNPLA4 (patatin like domain 4, phospholipase and triacylglycerol lipase)
- SLC27A1 (solute carrier family 27 member 1)
